Organism: Mus musculus
Source: Enrichr library MGI Mammalian Phenotype 2017
Set type: genes associated with a phenotype

Genes (72):
- Ace (angiotensin I converting enzyme)
- Adamts1 (ADAM metallopeptidase with thrombospondin type 1 motif 1)
- Adcy6 (adenylate cyclase 6)
- Afmid (arylformamidase)
- Agt (angiotensinogen)
- Agtrap (angiotensin II, type I receptor-associated protein)
- Akr1b1 (aldo-keto reductase family 1 member B)
- Aprt (adenine phosphoribosyl transferase)
- Aqp2 (aquaporin 2)
- Arhgdia (Rho GDP dissociation inhibitor alpha)
- Atp6v0a4 (ATPase, H+ transporting, lysosomal V0 subunit A4)
- Avp (arginine vasopressin)
- Avpr2 (arginine vasopressin receptor 2)
- Bbs10 (Bardet-Biedl syndrome 10)
- Bcat2 (branched chain aminotransferase 2, mitochondrial)
- Bsnd (barttin CLCNK type accessory beta subunit)
- Cd63 (CD63 antigen)
- Cdk4 (cyclin dependent kinase 4)
- Clcn5 (chloride channel, voltage-sensitive 5)
- Clcnka (chloride channel, voltage-sensitive Ka)
- Cldn2 (claudin 2)
- Cln3 (CLN3 lysosomal/endosomal transmembrane protein, battenin)
- Cltrn (collectrin, amino acid transport regulator)
- Col4a3 (collagen, type IV, alpha 3)
- Crh (corticotropin releasing hormone)
- Ctsa (cathepsin A)
- Cyp11b1 (cytochrome P450, family 11, subfamily b, polypeptide 1)
- Drd2 (dopamine receptor D2)
- F2r (coagulation factor II thrombin receptor)
- Fbn1 (fibrillin 1)
- Gcg (glucagon)
- Gdf15 (growth differentiation factor 15)
- Glis2 (GLIS family zinc finger 2)
- Hnf1a (HNF1 homeobox A)
- Hprt1 (hypoxanthine phosphoribosyltransferase 1)
- Hsd11b2 (hydroxysteroid 11-beta dehydrogenase 2)
- INS
- Insl5 (insulin-like 5)
- Irs2 (insulin receptor substrate 2)
- Kcnj1 (potassium inwardly-rectifying channel, subfamily J, member 1)
- Kcnj10 (potassium inwardly-rectifying channel, subfamily J, member 10)
- Lep (leptin)
- Lepr (leptin receptor)
- Lin7c (lin-7 homolog C, crumbs cell polarity complex component)
- Psap (prosaposin)
- Mtss1 (MTSS I-BAR domain containing 1)
- Nedd4l (neural precursor cell expressed, developmentally down-regulated gene 4-like)
- Npr3 (natriuretic peptide receptor 3)
- Oit3 (oncoprotein induced transcript 3)
- Pik3c2a (phosphatidylinositol-4-phosphate 3-kinase catalytic subunit type 2 alpha)
- Pttg1 (pituitary tumor-transforming gene 1)
- REN
- Scarb2 (scavenger receptor class B, member 2)
- Scd1 (stearoyl-Coenzyme A desaturase 1)
- Scube3 (signal peptide, CUB domain, EGF-like 3)
- Slc12a1 (solute carrier family 12, member 1)
- Slc14a1 (solute carrier family 14 (urea transporter), member 1)
- Slc14a2 (solute carrier family 14 (urea transporter), member 2)
- Slc16a10 (solute carrier family 16 (monocarboxylic acid transporters), member 10)
- Slc2a9 (solute carrier family 2 (facilitated glucose transporter), member 9)
- Slc4a1 (solute carrier family 4 (anion exchanger), member 1)
- Slc4a11 (solute carrier family 4, sodium bicarbonate transporter-like, member 11)
- Slc4a5 (solute carrier family 4, sodium bicarbonate cotransporter, member 5)
- Slc5a2 (solute carrier family 5 (sodium/glucose cotransporter), member 2)
- Tfcp2l1 (transcription factor CP2-like 1)
- Trpv5 (transient receptor potential cation channel, subfamily V, member 5)
- Umod (uromodulin)
- Uox (urate oxidase)
- Upk2 (uroplakin 2)
- Vdr (vitamin D (1,25-dihydroxyvitamin D3) receptor)
- Wnk4 (WNK lysine deficient protein kinase 4)
- Wwtr1 (WW domain containing transcription regulator 1)

Gene list: MP:0001762 polyuria
